Organism: Homo sapiens
Source: Orphanet rare diseases and associated genes

Associated genes (1):
- TRIO (trio Rho guanine nucleotide exchange factor): disease-causing germline mutation(s) (loss of function), PMID:26721934

Disease: Micrognathia-recurrent infections-behavioral abnormalities-mild intellectual disability syndrome
A rare multiple congenital anomalies/dysmorphic syndrome with intellectual disability characterized by mild global developmental delay, intellectual disability or learning difficulties, behavioral problems (like autistic, hyperactive, or aggressive behavior), variable dysmorphic craniofacial features, and abnormalities of the fingers (brachydactyly, tapering fingers, prominent interphalangeal joints). Additional manifestations are highly variable and include recurrent infections and skeletal anomalies, among others.
Identifier: ORPHA:476126
Parent terms: is a Multiple congenital anomalies/dysmorphic syndrome-intellectual disability; is a Genetic multiple congenital anomalies/dysmorphic syndrome-intellectual disability
